# ICD10:C69

Organism: Homo sapiens
Source: DISEASES (Jensen lab), knowledge channel; confidence from 1 to 5

Genes annotated directly (3):
- AADAC (arylacetamide deacetylase): confidence 5, MedlinePlus
- MYCN (MYCN proto-oncogene, bHLH transcription factor): confidence 5, MedlinePlus
- RB1 (RB transcriptional corepressor 1): confidence 5, MedlinePlus
